Organism: Homo sapiens
Source: ChEA3 tissue library, pancreas
Content: genes co-expressed with the factor in samples of this tissue

Co-expressed genes (300):
ZNF708, PRDM5, ZNF43, ZNF638, RP11-420A21.1, ZNF737, RP4-814D15.1, ZNF728, STPG2, RP11-203L2.3, GRAMD4P7, HIGD1AP14, WDR17, EFCAB10, RP11-117N2.2, MSTN, ZNF141, ZNF208, FKBP4P6, CTB-88F18.2, SLC9C1, RNASE8, AL356289.1, PDXDC2P, YBX1P3,
MTCYBP14, RP11-62E14.2, FCF1P5, POM121L14P, LARP1P1, RP11-317B3.2, RP1-319M7.2, CTC-250P20.1, PTTG1P1, BEND3P2, ATP5PBP1, CTB-50E14.5, RP11-47G4.1, CTD-3018O17.6, RP5-837M10.1, RP11-225N10.3, MTND2P32, SLC25A6P3, CTAGE14P, UBE2CP1, RP11-214J9.1, ZNF735, PIGPP3, PIGPP2, ELK2BP,
ZFRP1, RP11-1082L8.1, GPATCH11P1, CYCSP23, BNIP3P25, BTBD10P2, GPR137C, PDE7B, RP11-58H15.3, RPL23AP50, RP11-58A17.2, RP11-361A23.2, RP11-791G16.4, SF3A3P1, RP11-57B24.2, SLC25A15P2, RP11-10F11.2, RP11-665C16.1, RP11-101E19.8, RP3-472M2.2, SPHAR, RP5-1053E7.3, TRDMT1, NIFKP2, RP11-32B5.2,
ST13P16, RP11-162I7.2, RP11-88E18.1, RPL29P33, RP11-182N22.7, RP11-341D18.6, OR10AE1P, ZNF736P6Y, RPL21P109, CTD-2119L1.1, RP11-760D2.4, MAPK6P2, RP11-953B20.2, RP11-293D9.2, ZNF736P5Y, RPL23AP78, RP11-539G18.1, PHF2P2, FAM8A3P, ZNF676, RP11-557F20.2, CTB-1I21.2, CHCHD3P3, AC013429.4, RP1-102G20.4,
ZNF725P, GGTLC2, RPL21P129, CTD-2272G21.2, RP11-536C10.12, IL2, ACSM6, POU4F2, ENPP7P12, MTND1P32, RPL21P47, RP4-607J2.1, FAM220BP, SPATA2P1, RP11-760D2.13, AC010412.1, AC022405.1, RP1-101G11.2, KLHL2P1, CLIC1P1, RPL21P75, METTL15P3, ST13P15, EGFEM1P, RP11-430C7.2,
RP11-959F10.5, ADH5P2, RP1-281H8.3, RPS26P3, RP11-813P10.2, CNOT7P2, SMARCE1P2, RAP1AP, RP11-569A2.2, RP11-484L7.1, GAPDHP76, ZNF679, CTD-2015H6.2, SLC2A3P4, CTD-2116N17.1, HNRNPA1P7, QRSL1P3, ADGRE4P, RP11-136C24.1, AC027612.1, ST13P10, RP11-56H16.1, GLULP4, PRELID3BP10, RP11-175B9.3,
RP3-355L5.3, RP13-346H10.2, RP11-81H14.3, RP11-274J15.2, EEF1A1P5, RP4-792G4.3, ZNF721, HNRNPA1P66, RP11-372K20.1, RP11-629O4.1, CTD-2122P11.1, ST13P21, RP5-1021I20.4, ZNF479, RP11-73M18.11, PDLIM1P1, TMED11P, RP11-454P7.1, RP3-399J4.1, NPM1P32, SPATA31G1, ADH5P3, RP11-204C16.4, MAGOH2P, RPS4XP18,
TTC23L, GABRA6, TPT1P14, C6orf163, RP11-365D23.4, VDAC2P1, TLK1P1, RP5-933K21.2, ADAM7, GDI2P1, AC002519.6, RPL7P25, CHD9, BTBD10P1, RAP1BP3, IPO7P1, RP3-509I19.1, AC007318.5, RP11-19G24.1, VPS26AP1, NIFKP6, RPL23AP18, RP11-340I6.6, TAS1R1, RP11-325E14.2,
NPM1P27, YWHAZP7, RPL21P106, CDC42P2, HNRNPA1P57, RGPD4, RP11-10G15.4, CDC42P5, C10orf105, CTD-2571L23.9, RP11-641A6.5, KRASP1, XXBAC-B562F10.12, RP11-30L15.4, ST13P13, RPS27AP2, MTND4P16, RPL21P110, RPL23AP73, RP11-432N13.2, RPL21P43, CYCSP38, ZNF568, RP11-112N19.1, PCDHGC5,
RP11-423F24.3, KRT8P28, RP11-177C12.4, CTAGE15, THUMPD1, ZNF678, RPL21P103, HERC2P10, RPL21P136, AC013474.4, BMS1P17, ICE1, RPL21P66, RPL7P45, RP11-11C20.1, EMILIN3, RBMXP1, RALGAPA1, RP11-444J21.2, HCRTR1, ADH5P4, SLC10A1, CCSER1, ZNF355P, RP11-129H15.4,
HNRNPA1P24, THAP12P9, CCDC172, LRRC74B, TOMM20P1, NPM1P10, CROCCP5, RPL21P71, AC002069.6, HSPD1P8, RP11-536C10.1, HNRNPCP10, RP11-432B6.3, RPL23AP52, RP11-73B8.1, CEP95, NFYAP1, RPS6P22, CHCHD3P1, RPL23AP95, KRT8P25, DICER1, ZNF430, BCLAF1P2, ST13P20,
ZNF493, RP11-355K23B.1, AC091492.2, RPL23AP31, SAMD7, TNPO1P3, HS6ST1P1, OTULIN, ZNF92, ST13P19, CTD-2244C20.1, RP3-509L4.3, ACTG1P18, CCNT2, USH2A, PALM2AKAP2, CFAP54, RPL29P22, ZNF595, MORF4L1P5, RPS26P47, TFAMP1, ZNF799, RP3-347M6.2, ZNF429

Transcription factor: ZNF91 (zinc finger protein 91)
